Organism: Homo sapiens
Source: Enrichr library Rare Diseases AutoRIF Gene Lists
Set type: genes associated with a disease
Resource: https://amp.pharm.mssm.edu/geneshot/

Genes (32):
ACTN4, C9, CAST, CD2, CD2AP, COIL, COL4A3, COL4A4, COL4A5, CTNS, EBP, EGF, ERC2, GDA, ITGA3, ITGB1, LAMA2, LAMA4, LAMA5, LAMB1, LAMB2, LMX1B, MAL, MYH9, NPHP1,
NPHS1, NPHS2, PALM, PKD2, PKHD1, PTH, WT1

Set: Pierson syndrome
